ZNF507 (zinc finger protein 507)
Homo sapiens, ChEA3 tissue library, lung

Content: genes co-expressed with the factor in samples of this tissue

Co-expressed genes (299):
EHBP1, NF1, ABCC2, NCOA3, BIRC6, USP34, AKR1C2, TBX18, VPS13A, ACACA, TAS2R3, AC073109.2, MTUS1, NBEA, INTS2, ANKRD18A, BMS1P22, GPR135, SMG1, NFAT5, PSMD10P1, CNTNAP3P2, RP11-357E16.1, ARHGEF28, CTD-2146O16.1,
LHX4, RAD50, CNTNAP3, GEN1, MYO1E, MID1, AC004022.8, RFX7, NPIPB9, RP11-367O10.1, LIG3, IGF1R, PDE8A, DUXAP9, DNM1, ZNF658B, PDE4D, RAB11FIP1P1, SMC6, AC003989.4, RBM12B, SNX18P3, RBM17P2, CPLANE1, GLIS3,
JAKMIP3, KANSL1, OR13H1, OR13K1P, NDUFB4P2, SMG1P5, CNTNAP3B, ZNF207, TAS2R19, RP11-385D13.1, SLCO1B3, AKR1C1, CTD-2010I16.1, CLDN20, VMP1, KYNU, NBPF22P, ABCC3, RP11-274J7.3, SF3A3P1, TAS2R20, HERC2, RP11-241F15.10, ASXL2, RP11-470B22.1,
TAS2R50, BP-21264C1.1, FANCC, ICE2, TRPM7, TBC1D8, AL589743.1, SCAND3P1, EID3, SETD5, RALGAPA1P1, LDHAL6B, AOPEP, HERC2P2, TASOR2, PARD3, AP000769.1, RP11-241F15.1, ANAPC1, RALGAPB, CDY5P, CDY9P, TAS2R18P, NDUFS5P1, KCTD9P1,
RP11-219A15.1, AC018463.4, DENND11, AGGF1P2, CEP290, KIAA0753, NAA25, KIAA0319, SLC23A2, TAS2R63P, RP5-862P8.2, SLCO1C1, FGD6, OR1AA1P, MTCL1, RP5-1049G16.4, SMG1P3, AGFG1, ANKRD36, MKLN1, RBM17P3, STAG3, ZNF780B, CTD-2571E19.3, RIF1,
LGSN, TYRO3P, ALMS1, ZBED6, URI1, PROB1, TAS2R30, DOCK5, INVS, KNTC1, VPS13C, LRP6, RP11-426K3.1, NRCAM, SYNE2, MARCKSL1P1, THADA, MAP7, TRRAP, HUWE1, RNF213, MAPK6P3, PPP1R9A, MYEF2, PHF14,
LRRC37A4P, NUFIP2, DNHD1, SLC7A11, ZNF609, MED13, SNX18P1Y, SNX18P12, RBM12, DDX18P5, NPEPPS, ST6GAL2, BDP1, MLLT10, TPR, ATR, GABRE, POLR1A, PIKFYVE, DMXL2, NANOGP6, BPTF, PAPPA, PDZD8, POLA1,
LRRC37A2, RTTN, TICRR, AC112229.1, POGLUT2P1, ZNF146, ADAMTS10, SLFNL1, SPDYE16, AHNAK2, IGF2BP1, EP400, ANKRD18B, VPS54, SIN3A, HEATR1, RP3-406A7.5, ZNF518A, DNA2, ZNF782, RP11-30L15.4, PCDHA8, TAS2R46, CDK12, RPL6P7,
GTF2I, IFNE, ZNF75BP, LPGAT1, RP11-289A15.1, KIF21A, WDR35, ICE1, MON2, MGA, ASPM, RP11-513D4.1, BLTP2, HECTD4, XPO1, MDN1, SREK1, YTHDC2, ARHGAP12, MAMDC4, USP9X, RPL12P20, PDE10A, TMEM65, ANKRD27,
PRYP3, GPR52, NSD1, FLVCR1, RP11-575G13.2, FBXO22, AADACP1, FAN1, WRN, ANKRD20A5P, DDX46, CNOT1, RP11-639F1.3, PHF20L1, RP11-631M21.7, MED13L, ZNF514, LGR4, ATRX, SPIN3, TRPC1, RPS6KB1, KIAA1549, TUBGCP5, NR2C2,
TAS2R31, SMAD2, ASIC3, SPICE1, ERCC6L2, RP11-767L7.1, ECPAS, DDI1, STAG3L5P, RP11-619A10.1, ANKRD26, ALDH7A1P1, PHKA2, CHD8, ATAD2B, HEATR5A, THOC2, SRSF1, RPL31P20, PRRC2C, CRYZP1, RP11-343C2.10, PHKA1, ZDBF2, RBAK,
ZNF236, NRG1, RICTOR, PCM1, HNRNPU, CYB5B, GCFC2, OR11H3P, USP24, PSME4, STRN, EIF3FP1, SNX18P10, RP11-496I2.5, PALS2, SLC22A5, PLD1, MYO18A, SOS1, TNKS, SNX18P13, RP3-407E4.4, TCERG1, HORMAD1
